Organism: Nakaseomyces glabratus CBS 138
Source: Gene Ontology annotations
Aspect: biological process
Evidence codes: IEA electronic annotation

Genes annotated directly (1):
- CAGL0F00231g: acts upstream of or within, IEA

GO term: mitochondrial phosphate ion transmembrane transport
The process in which a phosphate ion is transported across a mitochondrial membrane, into or out of the mitochondrion.
Identifier: GO:1990547
Parent terms: is a phosphate ion transmembrane transport
